Gene set: Congenital chloride diarrhea ORPHA:53689
Species: Homo sapiens
Database: Enrichr library Orphanet Augmented 2021
Set type: genes associated with a disease
Resource: http://www.orphadata.org/

Genes (101):
PIGR, SI, FAM3D, MS4A12, LRRC19, MUC2, CDHR5, SLC17A4, MOGAT2, MUC17, SLC6A19, PRAP1, ALDOB, NAT2, CDX2, DDC, GUCA2B, CDHR2, NHERF4, ZG16, MYO1A, GUCA2A, TM4SF5, TINAG, CDH17,
GCG, SLC39A5, HEPACAM2, ADGRG7, SLC51B, LRRC31, DEFA5, CLCA1, LGALS4, TRIM15, CDX1, TSPAN8, FABP2, URAD, MUC13, REG4, MEP1A, A1CF, DEFA6, UGT2B17, PNLIPRP2, ANKS4B, GPR15LG, UGT2A3, AQP12A,
ISX, OTC, REG3A, BTNL3, CEACAM7, AGR3, SLC5A1, PPP1R14D, FABP1, REG1B, SPINK4, ALPI, KRT20, UGT1A10, APOA4, ITLN1, C3orf85, HMGCS2, BNIP5, VIL1, RNF186, REG1A, CLRN3, TRIM31, NXPE4,
PLA2G12B, RETNLB, RBP2, SPINK1, TMIGD1, NR1H4, AQP8, ATOH1, IHH, TMEM82, PCK1, MEP1B, APOBEC1, TRIM40, TMEM238L, NXPE1, SLC13A2, EPS8L3, OLFM4, SLC26A3, HNF1A, PHGR1, NR1I2, HNF4A, GUCY2C,
NXPE2
